Organism: Homo sapiens
Source: miEAA, miRPathDB GO Molecular function mature

microRNAs (5):
- hsa-miR-767-5p
- hsa-miR-143-3p
- hsa-miR-29b-3p
- hsa-miR-29c-3p
- hsa-miR-29a-3p

microRNA set: extracellular matrix structural constituent conferring tensile strength
